Disease: acute megakaryocytic leukemia
Species: Homo sapiens
Database: Rat Genome Database disease ontology annotations
Description: An acute myeloid leukemia that derives from blood-forming tissue in which megakaryocytes proliferate in the bone marrow and circulate in the blood in large numbers.
Identifier: DOID:8761
Synonyms: acute megakaryoblastic leukaemia, FAB M7; acute megakaryoblastic leukemia; acute megakaryoblastic leukemia, FAB M7; acute megakaryoblastic leukemias; Acute Megakaryocytic Leukemias; acute myeloid leukemia, M7
Parent terms: is a acute myeloid leukemia
Child terms with annotated genes: childhood acute megakaryoblastic leukemia (2); myeloid leukemia associated with Down Syndrome (10)
Evidence codes: EXP inferred from experiment; IAGP association of genotype and phenotype; IEP expression pattern; IMP mutant phenotype; ISO sequence orthology

Genes annotated directly (11):
- SNCB (synuclein beta): IEP PMID:21264917
- TP53 (tumor protein p53): IAGP from ClinVar PMID:11370630
- GFI1B (growth factor independent 1B transcriptional repressor): IEP PMID:17156408
- BIRC5 (baculoviral IAP repeat containing 5): EXP from CTD PMID:16166298
- MRTFA (myocardin related transcription factor A): IAGP PMID:11431691
- RUNX1 (RUNX family transcription factor 1): onset, ISO PMID:15856017
- GATA1 (GATA binding protein 1): IAGP from ClinVar PMID:16783379
- EZH2 (enhancer of zeste 2 polycomb repressive complex 2 subunit): IAGP PMID:24056718
- ABCG2 (ATP binding cassette subfamily G member 2 (JR blood group)): IEP PMID:21640380
- JAK3 (Janus kinase 3): IMP PMID:16843266
- PRAME (PRAME nuclear receptor transcriptional regulator): IEP PMID:15180862

Genes annotated directly: IAGP from ClinVar (5):
SLC9A2, MT-ND6, RASAL3, MDGA1, PCF11

Further genes annotated to more specific terms (9):
STAG2, EPOR, SETD2, DCAF7, JAK1, CTCF, RAD21, NRAS, KANSL1
